# PMC11106741__F1

Organism: Homo sapiens
Source: Harmonizome dataset PFOCR Pathway Figure Associations 2024
Set type: pathway
Association: protein-pathway associations extracted from figures in published literature
Measurement: association by literature curation

Esc in cancer cells was revealed to be related to apoptosis, which is governed by the mitochondrial pathway, ER stress and ferritinophagy (Pathway Figure Optical Character Recognition, )

Genes (7):
- ATF6 (activating transcription factor 6)
- FTH1 (ferritin heavy chain 1)
- GPX4 (glutathione peroxidase 4)
- NFE2L2 (NFE2 like bZIP transcription factor 2)
- SP1 (Sp1 transcription factor)
- SP2 (Sp2 transcription factor)
- XBP1 (X-box binding protein 1)

Study: PMC11106741
Link: https://pfocr.wikipathways.org/figures/PMC11106741__F1.html
